Gene list: neonatal
Species: Homo sapiens
Database: Harmonizome dataset Phosphosite Textmining Biological Term Annotations
Description: A newborn child; especially: a child less than a month old. (BRENDA Tissue and Enzyme Source Ontology, BTO_0001762)
Set type: biological term
Association: protein-biological term associations by occurrence of biological term in abstracts of publications describing phosphosite on protein
Measurement: association by text-mining

Genes (85):
STMN2 FGFR3 GNB1 MYL2 CREB1 PXN SLC12A6 PRL POLR2A BAD PPP1R14A TRPC6 HSPB6 MARCKS ESR1 PRKAR2A CHUK PRKAA2 TNNI3 RPS6KA1 CRYAB PPP1R12A PLCG1 CAMK2A SLC8A1
HK2 AKT1 TPM1 CNP PPP1R1A FOXO1 NFKBIA CREBBP CDK1 PTEN HDAC4 KCNQ2 BCL2 HSPB1 AGTR1 GRK2 RPS6KB1 PKDCC MYOCD JUN GAP43 PTK2B MAP4 EIF2B5 EGFR
ATP1A1 H2AX GJA1 MYBPC3 ADRB1 RPS6 GATA4 GSK3B ACACA IKBKB CTNNB1 PTK2 PTPN11 MAPK3 KCNE1 REM1 PRKAA1 EIF2S1 SLC12A5 CACNA1C ETV6 PLN SYN3 PPP3CA STAT1
MAP1B MAPK1 RELA PPP1R1B HDAC2 SRC ERBB2 IGFBP1 GRIN1 SLC9A1
